parathyroid gland
Mus musculus, Alliance of Genome Resources curated wild-type expression

Identifier: EMAPA:32812
Parent terms: is a gut gland; is a endocrine gland; part of gut
Child terms with annotated genes: parathyroid gland capsule (1); parathyroid gland parenchyma (1)
Aspect: anatomical structure

Genes expressed here (522):
- 2210408I21Rik: (TS28, knock-in reporter) PMID:24194600
- A4galt: (TS28, knock-in reporter) PMID:24194600
- Aard: (TS28, knock-in reporter) PMID:24194600
- Abca3 (ATP-binding cassette, sub-family A member 3): (TS28, knock-in reporter) PMID:24194600
- Abcg8: (TS28, knock-in reporter) PMID:24194600
- Abhd8: (TS28, knock-in reporter) PMID:24194600
- Acadm: (TS28, knock-in reporter) PMID:24194600
- Acat2: (TS28, knock-in reporter) PMID:24194600
- Acsl5 (acyl-CoA synthetase long-chain family member 5): (TS28, knock-in reporter) PMID:24194600
- Actg1: (TS28, knock-in reporter) PMID:24194600
- Adam23: (TS28, knock-in reporter) PMID:24194600
- Adcy6: (TS28, knock-in reporter) PMID:24194600
- Adh5: (TS28, knock-in reporter) PMID:24194600
- Adipor1 (adiponectin receptor 1): (TS28, knock-in reporter) PMID:24194600
- Adipor2: (TS28, knock-in reporter) PMID:24194600
- Adissp: (TS28, knock-in reporter) PMID:24194600
- Adsl: (TS28, knock-in reporter) PMID:24194600
- Afg2a: (TS28, knock-in reporter) PMID:24194600
- Afmid (arylformamidase): (TS28, knock-in reporter) PMID:24194600
- AI837181: (TS28, knock-in reporter) PMID:24194600
- Akap7: (TS28, knock-in reporter) PMID:24194600
- Aldoa: (TS28, knock-in reporter) PMID:24194600
- Alg10: (TS28, knock-in reporter) PMID:24194600
- Alg14: (TS28, knock-in reporter) PMID:24194600
- Alms1: (TS28, knock-in reporter) PMID:24194600
- Anapc13 (anaphase promoting complex subunit 13): (TS28, knock-in reporter) PMID:24194600
- Angptl3: (TS28, knock-in reporter) PMID:24194600
- Ankfy1: (TS28, knock-in reporter) PMID:24194600
- Ankib1: (TS28, knock-in reporter) PMID:24194600
- Anks1: (TS28, knock-in reporter) PMID:24194600
- Aopep: (TS28, knock-in reporter) PMID:24194600
- Ap1ar: (TS28, knock-in reporter) PMID:24194600
- Ap3s2 (adaptor-related protein complex 3, sigma 2 subunit): (TS28, knock-in reporter) PMID:24194600
- Ap4e1: (TS28, knock-in reporter) PMID:24194600
- Apbb2: (TS28, knock-in reporter) PMID:24194600
- Aph1a: (TS28, knock-in reporter) PMID:24194600
- Aplnr (apelin receptor): (TS28, knock-in reporter) PMID:24194600
- Aqp3: (TS28, knock-in reporter) PMID:24194600
- Arf1 (ARF GTPase 1): (TS28, knock-in reporter) PMID:24194600
- Arhgap23 (Rho GTPase activating protein 23): (TS28, knock-in reporter) PMID:24194600
- Arhgap33: (TS28, knock-in reporter) PMID:24194600
- Arhgef11 (Rho guanine nucleotide exchange factor 11): (TS28, knock-in reporter) PMID:24194600
- Arih2: (TS28, knock-in reporter) PMID:24194600
- Arl15: (TS28, knock-in reporter) PMID:24194600
- Asb8: (TS28, knock-in reporter) PMID:24194600
- Ascc2 (activating signal cointegrator 1 complex subunit 2): (TS28, knock-in reporter) PMID:24194600
- Ash2l: (TS28, knock-in reporter) PMID:24194600
- Atf2: (TS28, knock-in reporter) PMID:24194600
- Atf6b: (TS28, knock-in reporter) PMID:24194600
- Atg13: (TS28, knock-in reporter) PMID:24194600
- Atg3: (TS28, knock-in reporter) PMID:24194600
- Atg4b: (TS28, knock-in reporter) PMID:24194600
- Atn1: (TS28, knock-in reporter) PMID:24194600
- Atp13a2: (TS28, knock-in reporter) PMID:24194600
- Atp2a2: (TS28, knock-in reporter) PMID:24194600
- Atp5mk: (TS28, knock-in reporter) PMID:24194600
- Axin2: (TS28, knock-in reporter) PMID:24194600
- Axl: (TS28, knock-in reporter)
- B3galt2: (TS28, knock-in reporter)
- Bag3: (TS28, knock-in reporter) PMID:24194600
- Bcl2l12: (TS28, knock-in reporter) PMID:24194600
- Bcs1l (BCS1 homolog, ubiquinol-cytochrome c reductase complex chaperone): (TS28, knock-in reporter) PMID:24194600
- Boc: (TS28, knock-in reporter) PMID:24194600
- Borcs8: (TS28, knock-in reporter) PMID:24194600
- Btbd1: (TS28, knock-in reporter) PMID:24194600
- Btbd3: (TS28, knock-in reporter) PMID:24194600
- Btrc: (TS28, knock-in reporter) PMID:24194600
- Cab39l: (TS28, knock-in reporter) PMID:24194600
- Cacna1c: (TS28, knock-in reporter)
- Casc3: (TS28, knock-in reporter) PMID:24194600
- Casp12: (TS28, knock-in reporter)
- Casr (calcium-sensing receptor): (TS21, RNA in situ) PMID:16167084; (TS26, RNA in situ) PMID:16167084; 1 more
- Ccnd1: (TS28, RT-PCR) PMID:30979723
- Ccnd2: (TS28, RT-PCR) PMID:30979723
- Ccnt2: (TS28, knock-in reporter) PMID:24194600
- Cct4: (TS28, knock-in reporter) PMID:24194600
- Cdc42: (TS28, knock-in reporter) PMID:24194600
- Cdc50b: (TS28, knock-in reporter) PMID:24194600
- Cdk4: (TS28, RT-PCR) PMID:30979723
- Cdk6: (TS28, knock-in reporter) PMID:24194600
- Cdk9: (TS28, knock-in reporter) PMID:24194600
- Cdkl2: (TS28, knock-in reporter) PMID:24194600
- Cdkn1a: (TS28, knock-in reporter) PMID:24194600
- Cdkn1b: (TS28, RT-PCR) PMID:30979723
- Cdkn1c: (TS28, RT-PCR) PMID:30979723
- Cdkn2a: (TS28, RT-PCR) PMID:30979723
- Cdkn2c: (TS28, RT-PCR) PMID:30979723
- Cep164 (centrosomal protein 164): (TS28, knock-in reporter) PMID:24194600
- Cfap69: (TS28, knock-in reporter) PMID:24194600
- Chd4: (TS28, knock-in reporter) PMID:24194600
- Chic2: (TS28, knock-in reporter) PMID:24194600
- Chlsn: (TS28, knock-in reporter) PMID:24194600
- Chmp4c: (TS28, knock-in reporter) PMID:24194600
- Chpt1: (TS28, knock-in reporter) PMID:24194600
- Chrac1: (TS28, knock-in reporter) PMID:24194600
- Cib1: (TS28, knock-in reporter) PMID:24194600
- Ckap4: (TS28, knock-in reporter) PMID:24194600
- Cldn12: (TS28, knock-in reporter) PMID:24194600
- Clybl: (TS28, knock-in reporter) PMID:24194600
- Cmpk2: (TS28, knock-in reporter) PMID:24194600
- Cnp: (TS28, knock-in reporter) PMID:24194600
- Commd9: (TS28, knock-in reporter) PMID:24194600
- Comt: (TS28, knock-in reporter) PMID:24194600
- Coq2: (TS28, knock-in reporter) PMID:24194600
- Creld2: (TS28, knock-in reporter) PMID:24194600
- Cryge: (TS28, knock-in reporter) PMID:24194600
- Csk: (TS28, knock-in reporter) PMID:24194600
- Ctdsp1: (TS28, knock-in reporter) PMID:24194600
- Ctdspl2: (TS28, knock-in reporter) PMID:24194600
- Ctnnbip1: (TS28, knock-in reporter) PMID:24194600
- Ctsh (cathepsin H): (TS28, knock-in reporter) PMID:24194600
- Ctso: (TS28, knock-in reporter) PMID:24194600
- Cttn: (TS28, knock-in reporter) PMID:24194600
- Cul4a: (TS28, knock-in reporter) PMID:24194600
- Cul5: (TS28, knock-in reporter) PMID:24194600
- Cyp4f16 (cytochrome P450, family 4, subfamily f, polypeptide 16): (TS28, knock-in reporter) PMID:24194600
- Cyren: (TS28, knock-in reporter) PMID:24194600
- D1Pas1: (TS28, knock-in reporter) PMID:24194600
- Daam1: (TS28, knock-in reporter) PMID:24194600
- Dbn1: (TS28, knock-in reporter) PMID:24194600
- Dctn2: (TS28, knock-in reporter) PMID:24194600
- Ddit3: (TS28, knock-in reporter) PMID:24194600
- Ddt: (TS28, knock-in reporter) PMID:24194600
- Ddx39a: (TS28, knock-in reporter) PMID:24194600
- Dhx16: (TS28, knock-in reporter) PMID:24194600
- Dicer1: (TS28, knock-in reporter) PMID:24194600
- Dmac2l: (TS28, knock-in reporter) PMID:24194600
- Dnajc15: (TS28, knock-in reporter) PMID:24194600
- Dnajc18: (TS28, knock-in reporter) PMID:24194600
- Dnase1l2 (deoxyribonuclease 1-like 2): (TS28, knock-in reporter) PMID:24194600
- Dpm2: (TS28, knock-in reporter) PMID:24194600
- Dpm3: (TS28, knock-in reporter) PMID:24194600
- Drc8: (TS28, knock-in reporter) PMID:24194600
- Dse: (TS28, knock-in reporter) PMID:24194600
- Dsg2: (TS28, knock-in reporter) PMID:24194600
- Eaf1: (TS28, knock-in reporter) PMID:24194600
- Eci2: (TS28, knock-in reporter) PMID:24194600
- Efcab14: (TS28, knock-in reporter) PMID:24194600
- Efemp1: (TS28, knock-in reporter) PMID:24194600
- Efemp2: (TS28, knock-in reporter)
- Egfr: (TS28, immunohistochemistry) PMID:30979723
- Eif1ad: (TS28, knock-in reporter) PMID:24194600
- Eif2b4: (TS28, knock-in reporter) PMID:24194600
- Eif4ebp3: (TS28, knock-in reporter) PMID:24194600
- Eif4h: (TS28, knock-in reporter) PMID:24194600
- Elmod2: (TS28, knock-in reporter) PMID:24194600
- Emc10: (TS28, knock-in reporter) PMID:24194600
- Emc8: (TS28, knock-in reporter) PMID:24194600
- Emg1: (TS28, knock-in reporter) PMID:24194600
- Eml2: (TS28, knock-in reporter) PMID:24194600
- Endog: (TS28, knock-in reporter) PMID:24194600
- Ep400: (TS28, knock-in reporter) PMID:24194600
- Epas1: (TS28, knock-in reporter) PMID:24194600
- Epn3: (TS28, knock-in reporter) PMID:24194600
- Eps8l1: (TS28, knock-in reporter) PMID:24194600
- Eps8l2: (TS28, knock-in reporter) PMID:24194600
- Erc1: (TS28, knock-in reporter) PMID:24194600
- Erf: (TS28, knock-in reporter) PMID:24194600
- Esrra: (TS28, knock-in reporter)
- Etfbkmt: (TS28, knock-in reporter) PMID:24194600
- Ethe1: (TS28, knock-in reporter) PMID:24194600
- F2rl1: (TS28, RT-PCR) PMID:20152175
- Fam13b: (TS28, knock-in reporter) PMID:24194600
- Fam20c: (TS28, knock-in reporter) PMID:24194600
- Fastk: (TS28, knock-in reporter) PMID:24194600
- Fastkd2: (TS28, knock-in reporter) PMID:24194600
- Fbxl20: (TS28, knock-in reporter) PMID:24194600
- Fbxo11: (TS28, knock-in reporter) PMID:24194600
- Fbxo31: (TS28, knock-in reporter) PMID:24194600
- Fbxw9: (TS28, knock-in reporter) PMID:24194600
- Ficd: (TS28, knock-in reporter) PMID:24194600
- Fkbpl: (TS28, knock-in reporter) PMID:24194600
- Flii: (TS28, knock-in reporter) PMID:24194600
- Fmc1: (TS28, knock-in reporter) PMID:24194600
- Fnta: (TS28, knock-in reporter) PMID:24194600
- Foxf1: (TS28, knock-in reporter) PMID:12711542
- Frmd4b: (TS28, knock-in reporter) PMID:24194600
- Frs2: (TS28, knock-in reporter) PMID:24194600
- Fth1 (ferritin heavy polypeptide 1): (TS28, knock-in reporter) PMID:24194600
- Furin: (TS28, knock-in reporter) PMID:24194600
- Fzd2: (TS28, knock-in reporter) PMID:24194600
- Fzd4: (TS28, knock-in reporter) PMID:24194600
- G3bp1: (TS28, knock-in reporter) PMID:24194600
- Gabarapl2: (TS28, knock-in reporter) PMID:24194600
- Gcm2: (TS28, immunohistochemistry) PMID:30979723; (TS28, RT-PCR) PMID:30979723; 6 more
- Get1: (TS28, knock-in reporter) PMID:24194600
- Gfod2: (TS28, knock-in reporter) PMID:24194600
- Gfpt1: (TS28, knock-in reporter) PMID:24194600
- Gfra4: (TS27, RNA in situ) PMID:10860579; (TS28, RNA in situ) PMID:10860579
- Ginm1: (TS28, knock-in reporter) PMID:24194600
- Gins4: (TS28, knock-in reporter) PMID:24194600
- Gkap1 (G kinase anchoring protein 1): (TS28, knock-in reporter) PMID:24194600
- Gna11: (TS28, knock-in reporter) PMID:24194600
- Gna13: (TS28, knock-in reporter) PMID:24194600
- Gnpda2: (TS28, knock-in reporter) PMID:24194600
- Golga3 (golgin A3): (TS28, knock-in reporter) PMID:24194600
- Gosr2: (TS28, knock-in reporter) PMID:24194600
- Gpt: (TS28, knock-in reporter) PMID:24194600
- Gpx1: (TS28, knock-in reporter) PMID:24194600
- Grik1: (TS28, knock-in reporter) PMID:24194600
- Grik5: (TS28, knock-in reporter)
- Grin3b: (TS28, knock-in reporter) PMID:24194600
- Grm7: (TS28, knock-in reporter)
- Gyg1: (TS28, knock-in reporter) PMID:24194600
- Hacl1: (TS28, knock-in reporter) PMID:24194600
- Hddc3: (TS28, knock-in reporter) PMID:24194600
- Herpud2: (TS28, knock-in reporter) PMID:24194600
- Hexb: (TS28, knock-in reporter) PMID:24194600
- Hibadh (3-hydroxyisobutyrate dehydrogenase): (TS28, knock-in reporter) PMID:24194600
- Hspbap1: (TS28, knock-in reporter) PMID:24194600
- Ica1: (TS28, knock-in reporter) PMID:24194600
- Id4: (TS24, RNA in situ) PMID:8922523
- Ift172: (TS28, knock-in reporter) PMID:24194600
- Ift22: (TS28, knock-in reporter) PMID:24194600
- Ift43 (intraflagellar transport 43): (TS28, knock-in reporter) PMID:24194600
- Ikzf3: (TS28, knock-in reporter) PMID:24194600
- Ikzf5: (TS28, knock-in reporter) PMID:24194600
- Il15: (TS28, knock-in reporter) PMID:24194600
- Il18bp: (TS28, knock-in reporter) PMID:24194600
- Il33: (TS28, knock-in reporter) PMID:24194600
- Inhbb (inhibin beta-B): (TS28, knock-in reporter) PMID:24194600
- Ino80d: (TS28, knock-in reporter) PMID:24194600
- Inpp5e: (TS28, knock-in reporter) PMID:24194600
- Ints12: (TS28, knock-in reporter) PMID:24194600
- Itch: (TS28, knock-in reporter) PMID:24194600
- Itsn2: (TS28, knock-in reporter) PMID:24194600
- Jag2 (jagged 2): (TS28, knock-in reporter) PMID:24194600
- Jtb: (TS28, knock-in reporter) PMID:24194600
- Junb: (TS28, knock-in reporter) PMID:24194600
- Katnb1: (TS28, knock-in reporter) PMID:24194600
- Kcng4: (TS28, knock-in reporter) PMID:24194600
- Kcnj11: (TS28, knock-in reporter) PMID:24194600
- Kif2c: (TS28, knock-in reporter) PMID:24194600
- Kifc3: (TS28, knock-in reporter) PMID:24194600
- Klf7 (Kruppel-like transcription factor 7 (ubiquitous)): (TS28, knock-in reporter) PMID:24194600
- Klf9 (Kruppel-like transcription factor 9): (TS28, knock-in reporter) PMID:24194600
- Klhdc2: (TS28, knock-in reporter) PMID:24194600
- Klhl3: (TS28, knock-in reporter) PMID:24194600
- Klhl5: (TS28, knock-in reporter) PMID:24194600
- Klhl8: (TS28, knock-in reporter) PMID:24194600
- Lamtor1: (TS28, knock-in reporter) PMID:24194600
- Leprotl1: (TS28, knock-in reporter) PMID:24194600
- Lifr: (TS28, knock-in reporter) PMID:24194600
- Lpp: (TS28, knock-in reporter) PMID:24194600
- Lrrc51: (TS28, knock-in reporter) PMID:24194600
- Lrrc8a: (TS28, knock-in reporter) PMID:24194600
- Lrrcc1: (TS28, knock-in reporter) PMID:24194600
- Lrrfip1: (TS28, knock-in reporter) PMID:24194600
- Lrrk1: (TS28, knock-in reporter) PMID:24194600
- Lta4h: (TS28, knock-in reporter) PMID:24194600
- Lypla1: (TS28, knock-in reporter) PMID:24194600
- Map3k12: (TS28, knock-in reporter) PMID:24194600
- Map3k7: (TS28, knock-in reporter) PMID:24194600
- Mapkap1: (TS28, knock-in reporter) PMID:24194600
- Mapkapk2: (TS28, knock-in reporter) PMID:24194600
- Mapkbp1 (mitogen-activated protein kinase binding protein 1): (TS28, knock-in reporter) PMID:24194600
- Marchf3: (TS28, knock-in reporter) PMID:24194600
- Marveld2: (TS28, knock-in reporter) PMID:24194600
- Mbd6: (TS28, knock-in reporter) PMID:24194600
- Mboat7: (TS28, knock-in reporter) PMID:24194600
- Meis3: (TS28, knock-in reporter) PMID:24194600
- Mex3b: (TS28, knock-in reporter) PMID:24194600
- Mfsd8: (TS28, knock-in reporter) PMID:24194600
- Micos13: (TS28, knock-in reporter) PMID:24194600
- Micu1: (TS28, knock-in reporter) PMID:24194600
- Mid1ip1: (TS22, RNA in situ) PMID:15070402; (TS28, knock-in reporter) PMID:24194600
- Mki67: (TS28, immunohistochemistry) PMID:30979723; (TS27, immunohistochemistry) PMID:30979723
- Mlh1 (mutL homolog 1): (TS28, knock-in reporter) PMID:24194600
- Mmgt2: (TS28, knock-in reporter) PMID:24194600
- Mmp16: (TS28, knock-in reporter); (TS28, knock-in reporter) PMID:24194600
- Mob2: (TS28, knock-in reporter) PMID:24194600
- Mogs: (TS28, knock-in reporter) PMID:24194600
- Mpp2: (TS28, knock-in reporter) PMID:24194600
- Mpp3 (membrane protein, palmitoylated 3 (MAGUK p55 subfamily member 3)): (TS28, knock-in reporter) PMID:24194600
- Mrpl47: (TS28, knock-in reporter) PMID:24194600
- Mtch2: (TS28, knock-in reporter) PMID:24194600
- Mtmr1 (myotubularin related protein 1): (TS28, knock-in reporter)
- Mtnr1b: (TS28, knock-in reporter) PMID:24194600
- Myot: (TS24, RNA in situ) PMID:11335118
- N4bp3: (TS28, knock-in reporter) PMID:24194600
- Naxe: (TS28, knock-in reporter) PMID:24194600
- Nbr1: (TS28, knock-in reporter) PMID:24194600
- Ncbp3: (TS28, knock-in reporter) PMID:24194600
- Ncoa5: (TS28, knock-in reporter) PMID:24194600
- Ncoa7: (TS28, knock-in reporter) PMID:24194600
- Nedd4: (TS28, knock-in reporter) PMID:24194600
- Ngfr (nerve growth factor receptor (TNFR superfamily, member 16)): (TS28, knock-in reporter) PMID:24194600
- Nhsl1: (TS28, knock-in reporter) PMID:24194600
- Nin: (TS28, knock-in reporter) PMID:24194600
- Nisch: (TS28, knock-in reporter) PMID:24194600
- Nkx2-9: (TS28, knock-in reporter) PMID:17079460
- Nmral1: (TS28, knock-in reporter) PMID:24194600
- Noc2l: (TS28, RT-PCR) PMID:16322561
- Nol4l: (TS28, knock-in reporter) PMID:24194600
- Notch1 (notch 1): (TS28, knock-in reporter) PMID:24194600
- Npnt: (TS24, RNA in situ) PMID:11546798
- Nr2c2: (TS28, knock-in reporter) PMID:24194600
- Nr6a1: (TS28, RT-PCR) PMID:19164181; (TS28, knock-in reporter) PMID:24194600; 1 more
- Nras: (TS28, knock-in reporter) PMID:24194600
- Nrbp2: (TS28, knock-in reporter) PMID:24194600
- Nsd3: (TS28, knock-in reporter) PMID:24194600
- Nub1: (TS28, knock-in reporter) PMID:24194600
- Nudt13: (TS28, knock-in reporter) PMID:24194600
- Nudt14 (nudix hydrolase 14): (TS28, knock-in reporter) PMID:24194600
- Nudt5: (TS28, knock-in reporter) PMID:24194600
- Nup62: (TS28, knock-in reporter) PMID:24194600
- Nxn: (TS28, knock-in reporter) PMID:24194600
- Odad1: (TS28, knock-in reporter) PMID:24194600
- Odf1: (TS28, knock-in reporter) PMID:24194600
- Ogfod3: (TS28, knock-in reporter) PMID:24194600
- Orai1 (ORAI calcium release-activated calcium modulator 1): (TS28, knock-in reporter) PMID:24194600
- Otp: (TS28, knock-in reporter) PMID:24194600
- Otub1: (TS28, knock-in reporter) PMID:24194600
- Otud4: (TS28, knock-in reporter) PMID:24194600
- Otud6b: (TS28, knock-in reporter) PMID:24194600
- Oxtr: (TS28, knock-in reporter) PMID:24194600
- P2rx4: (TS28, knock-in reporter) PMID:24194600
- P2rx6: (TS28, knock-in reporter) PMID:24194600
- Pank3: (TS28, knock-in reporter) PMID:24194600
- Papln: (TS28, knock-in reporter) PMID:24194600
- Pard3: (TS28, knock-in reporter) PMID:24194600
- Pawr (pro-apoptotic WT1 regulator): (TS28, knock-in reporter) PMID:24194600
- Pcnx3: (TS28, knock-in reporter) PMID:24194600
- Pcx: (TS28, knock-in reporter) PMID:24194600
- Pde4dip: (TS28, knock-in reporter) PMID:24194600
- Pde8a: (TS28, knock-in reporter) PMID:24194600
- Pdk4: (TS28, knock-in reporter) PMID:24194600
- Pdpn: (TS28, knock-in reporter) PMID:24194600
- Pdss2: (TS28, knock-in reporter) PMID:24194600
- Pdzd8: (TS28, knock-in reporter) PMID:24194600
- Pes1: (TS28, knock-in reporter) PMID:24194600
- Pfdn5: (TS28, knock-in reporter) PMID:24194600
- Pfkfb4: (TS28, knock-in reporter) PMID:24194600
- Phc3 (polyhomeotic 3): (TS28, knock-in reporter) PMID:24194600
- Phpt1: (TS28, knock-in reporter) PMID:24194600
- Pigo: (TS28, knock-in reporter) PMID:24194600
- Pigq: (TS28, knock-in reporter) PMID:24194600
- Pink1 (PTEN induced putative kinase 1): (TS28, knock-in reporter) PMID:24194600
- Pkd1: (TS28, knock-in reporter) PMID:24194600
- Pkn1: (TS28, knock-in reporter) PMID:24194600
- Pmpcb: (TS28, knock-in reporter) PMID:24194600
- Polr1a: (TS28, knock-in reporter) PMID:24194600
- Pom121: (TS28, knock-in reporter) PMID:24194600
- Pon2 (paraoxonase 2): (TS28, knock-in reporter) PMID:24194600
- Ppard: (TS28, knock-in reporter)
- Ppm1f: (TS28, knock-in reporter)
- Ppp2cb: (TS28, knock-in reporter) PMID:24194600
- Ppt2: (TS28, knock-in reporter) PMID:24194600
- Pptc7: (TS28, knock-in reporter) PMID:24194600
- Prdm4: (TS28, knock-in reporter) PMID:24194600
- Primpol: (TS28, knock-in reporter) PMID:24194600
- Prkab1: (TS28, knock-in reporter) PMID:24194600
- Prkab2 (protein kinase, AMP-activated, beta 2 non-catalytic subunit): (TS28, knock-in reporter) PMID:24194600
- Prpf3: (TS28, knock-in reporter) PMID:24194600
- Prss8: (TS28, RT-PCR) PMID:20152175
- Prune1: (TS28, knock-in reporter) PMID:24194600
- Psmd5: (TS28, knock-in reporter) PMID:24194600
- Psmf1: (TS28, knock-in reporter) PMID:24194600
- Psmg1: (TS28, knock-in reporter) PMID:24194600
- Pth (parathyroid hormone): (TS28, RT-PCR) PMID:30979723; (TS22, RNA in situ) PMID:21203493; 6 more
- Ptk7: (TS28, knock-in reporter) PMID:24194600
- Pts: (TS28, knock-in reporter) PMID:24194600
- Rab23: (TS28, knock-in reporter) PMID:24194600
- Rab4a: (TS28, knock-in reporter) PMID:24194600
- Rabl6: (TS28, knock-in reporter) PMID:24194600
- Ranbp2: (TS28, knock-in reporter) PMID:24194600
- Rasd1: (TS28, knock-in reporter) PMID:24194600
- Rbm34: (TS28, knock-in reporter) PMID:24194600
- Rbms1: (TS28, knock-in reporter) PMID:24194600
- Rbp1 (retinol binding protein 1, cellular): (TS28, knock-in reporter) PMID:24194600
- Rcc2 (regulator of chromosome condensation 2): (TS28, knock-in reporter) PMID:24194600
- Rcn3: (TS28, knock-in reporter) PMID:24194600
- Rest: (TS21, RNA in situ) PMID:7871435
- Retsat: (TS28, knock-in reporter) PMID:24194600
- Rexo2: (TS28, knock-in reporter) PMID:24194600
- Rft1: (TS28, knock-in reporter) PMID:24194600
- Rfx7: (TS28, knock-in reporter) PMID:24194600
- Rgs4: (TS28, knock-in reporter)
- Rln1: (TS28, knock-in reporter) PMID:24194600
- Rln3: (TS28, knock-in reporter) PMID:24194600
- Rnaset2b: (TS28, knock-in reporter) PMID:24194600
- Rnf10: (TS28, knock-in reporter) PMID:24194600
- Rnf186: (TS28, knock-in reporter) PMID:24194600
- Rnf225: (TS28, knock-in reporter) PMID:24194600
- Rnf31 (ring finger protein 31): (TS28, knock-in reporter) PMID:24194600
- Rnft2: (TS28, knock-in reporter) PMID:24194600
- Rptor: (TS28, knock-in reporter) PMID:24194600
- Rpusd2 (RNA pseudouridylate synthase domain containing 2): (TS28, knock-in reporter) PMID:24194600
- Rrm1: (TS28, knock-in reporter) PMID:24194600
- Rtraf (RNA transcription, translation and transport factor): (TS28, knock-in reporter) PMID:24194600
- Rufy3: (TS28, knock-in reporter) PMID:24194600
- Ryr1: (TS28, knock-in reporter) PMID:24194600
- Sbno1: (TS28, knock-in reporter) PMID:24194600
- Scarb1: (TS28, knock-in reporter) PMID:24194600
- Sdc4: (TS28, knock-in reporter) PMID:24194600
- Sdhc: (TS28, knock-in reporter) PMID:24194600
- Sema3d: (TS22, RNA in situ) PMID:18489001; (TS21, RNA in situ) PMID:18489001; 1 more
- Sema3f: (TS21, RNA in situ) PMID:18489001
- Septin5 (septin 5): (TS28, knock-in reporter) PMID:24194600
- Serf2: (TS28, knock-in reporter) PMID:24194600
- Serpinb12: (TS28, knock-in reporter) PMID:24194600
- Sigmar1: (TS28, knock-in reporter) PMID:24194600
- Sik1: (TS28, knock-in reporter) PMID:24194600
- Sirt3: (TS28, knock-in reporter) PMID:24194600
- Slc25a25: (TS28, knock-in reporter) PMID:24194600
- Slc25a3: (TS28, knock-in reporter) PMID:24194600
- Slc35d1: (TS28, knock-in reporter) PMID:24194600
- Slc35e2: (TS28, knock-in reporter) PMID:24194600
- Slc39a7: (TS28, knock-in reporter) PMID:24194600
- Slc40a1: (TS28, knock-in reporter) PMID:24194600
- Slc7a2: (TS28, knock-in reporter) PMID:24194600
- Slc7a8: (TS28, knock-in reporter)
- Slc9a4: (TS28, knock-in reporter) PMID:24194600
- Slc9a6: (TS28, knock-in reporter)
- Smagp: (TS28, knock-in reporter) PMID:24194600
- Smarcd2: (TS28, knock-in reporter) PMID:24194600
- Smim11 (small integral membrane protein 11): (TS28, knock-in reporter) PMID:24194600
- Smurf1: (TS28, knock-in reporter) PMID:24194600
- Snapc1 (small nuclear RNA activating complex, polypeptide 1): (TS28, knock-in reporter) PMID:24194600
- Snph: (TS28, knock-in reporter) PMID:24194600
- Snrnp200: (TS28, knock-in reporter) PMID:24194600
- Sorl1: (TS28, knock-in reporter) PMID:24194600
- Sort1: (TS28, knock-in reporter) PMID:24194600
- Sox3: (TS26, RNA in situ) PMID:16167084; (TS23, RNA in situ) PMID:16167084; 1 more
- Sox9: (TS28, RT-PCR) PMID:30979723
- Spast: (TS28, knock-in reporter) PMID:24194600
- Spata6: (TS28, knock-in reporter) PMID:24194600
- Spef1: (TS28, knock-in reporter) PMID:24194600
- Spint1: (TS28, RT-PCR) PMID:20152175
- Spint2: (TS28, RT-PCR) PMID:20152175
- Sptbn2: (TS28, knock-in reporter) PMID:24194600
- Srprb: (TS28, knock-in reporter) PMID:24194600
- Srsf11: (TS28, knock-in reporter) PMID:24194600
- Ssbp2: (TS28, knock-in reporter) PMID:24194600
- St14: (TS28, RT-PCR) PMID:20152175
- Stambp: (TS28, knock-in reporter) PMID:24194600
- Stard10: (TS28, knock-in reporter) PMID:24194600
- Strn4: (TS28, knock-in reporter) PMID:24194600
- Sugt1: (TS28, knock-in reporter) PMID:24194600
- Sun2: (TS28, knock-in reporter) PMID:24194600
- Syne3: (TS28, knock-in reporter) PMID:24194600
- Synrg: (TS28, knock-in reporter) PMID:24194600
- Taf6: (TS28, knock-in reporter) PMID:24194600
- Tango6: (TS28, knock-in reporter) PMID:24194600
- Tbc1d1: (TS28, knock-in reporter) PMID:24194600
- Tcaim: (TS28, knock-in reporter) PMID:24194600
- Tent4a: (TS28, knock-in reporter) PMID:24194600
- Tfeb: (TS28, knock-in reporter) PMID:24194600
- Thada: (TS28, knock-in reporter) PMID:24194600
- Thbd: (TS28, knock-in reporter) PMID:24194600
- Thbs1: (TS28, knock-in reporter) PMID:24194600
- Tmed3 (transmembrane p24 trafficking protein 3): (TS28, knock-in reporter) PMID:24194600
- Tmem106b: (TS28, knock-in reporter) PMID:24194600
- Tmem138: (TS28, knock-in reporter) PMID:24194600
- Tmem161b: (TS28, knock-in reporter) PMID:24194600
- Tmem248: (TS28, knock-in reporter) PMID:24194600
- Tmem51: (TS28, knock-in reporter) PMID:24194600
- Tmem86b (transmembrane protein 86B): (TS28, knock-in reporter) PMID:24194600
- Tmem97: (TS28, knock-in reporter) PMID:24194600
- Tmprss2: (TS28, RT-PCR) PMID:20152175
- Tmtc3: (TS28, knock-in reporter) PMID:24194600
- Tnfrsf18: (TS28, knock-in reporter) PMID:24194600
- Tnfrsf1a: (TS28, knock-in reporter) PMID:24194600
- Tnip1: (TS28, knock-in reporter) PMID:24194600
- Tnnt1: (TS28, RT-PCR) PMID:30979723
- Tomm6: (TS28, knock-in reporter) PMID:24194600
- Tor1aip1 (torsin A interacting protein 1): (TS28, knock-in reporter) PMID:24194600
- Tpcn2: (TS28, knock-in reporter) PMID:24194600
- Trappc2b (trafficking protein particle complex 2B): (TS28, knock-in reporter) PMID:24194600
- Trib1: (TS28, knock-in reporter) PMID:24194600
- Trib2: (TS28, knock-in reporter) PMID:24194600
- Trim3: (TS28, knock-in reporter) PMID:24194600
- Trim39: (TS28, knock-in reporter) PMID:24194600
- Trim59: (TS28, knock-in reporter) PMID:24194600
- Trp53: (TS28, knock-in reporter) PMID:24194600
- Trpc6: (TS28, knock-in reporter) PMID:24194600
- Trpm7: (TS28, knock-in reporter) PMID:24194600
- Tshr: (TS28, RT-PCR) PMID:30979723
- Tst: (TS28, knock-in reporter) PMID:24194600
- Tulp3: (TS28, knock-in reporter) PMID:24194600
- Txnip: (TS28, knock-in reporter) PMID:24194600
- Ubd: (TS28, knock-in reporter) PMID:24194600
- Ube2b: (TS28, knock-in reporter) PMID:24194600
- Ube2e2: (TS28, knock-in reporter) PMID:24194600
- Ube2j1: (TS28, knock-in reporter) PMID:24194600
- Ube3c: (TS28, knock-in reporter) PMID:24194600
- Ubp1 (upstream binding protein 1): (TS28, knock-in reporter) PMID:24194600
- Ubr2: (TS28, knock-in reporter) PMID:24194600
- Ubxn7: (TS28, knock-in reporter) PMID:24194600
- Unc13b: (TS28, knock-in reporter) PMID:24194600
- Usf3 (upstream transcription factor family member 3): (TS28, knock-in reporter) PMID:24194600
- Usp14: (TS28, knock-in reporter) PMID:24194600
- Usp2: (TS28, knock-in reporter) PMID:24194600
- Usp22: (TS28, knock-in reporter) PMID:24194600
- Usp3: (TS28, knock-in reporter) PMID:24194600
- Usp38: (TS28, knock-in reporter) PMID:24194600
- Vps39: (TS28, knock-in reporter) PMID:24194600
- Vps4a: (TS28, knock-in reporter) PMID:24194600
- Vti1a: (TS28, knock-in reporter) PMID:24194600
- Wbp1l: (TS28, knock-in reporter) PMID:24194600
- Wfdc1: (TS28, knock-in reporter) PMID:24194600
- Wnt5b: (TS28, knock-in reporter) PMID:24194600
- Xk: (TS28, knock-in reporter) PMID:24194600
- Xpot: (TS28, knock-in reporter) PMID:24194600
- Yju2: (TS28, knock-in reporter) PMID:24194600
- Yod1: (TS28, knock-in reporter) PMID:24194600
- Ypel3: (TS28, knock-in reporter) PMID:24194600
- Zbtb5 (zinc finger and BTB domain containing 5): (TS28, knock-in reporter) PMID:24194600
- Zdhhc24: (TS28, knock-in reporter) PMID:24194600
- Zfp207: (TS28, knock-in reporter) PMID:24194600
- Zfp395: (TS28, knock-in reporter) PMID:24194600
- Zfp420: (TS28, knock-in reporter) PMID:24194600
- Zfp580: (TS28, knock-in reporter) PMID:24194600
- Zfp609: (TS28, knock-in reporter) PMID:24194600
- Zfp830: (TS28, knock-in reporter) PMID:24194600
- Zfp831: (TS28, knock-in reporter) PMID:24194600
- Zfp871: (TS28, knock-in reporter) PMID:24194600
- Zfpl1: (TS28, knock-in reporter) PMID:24194600
- Zfyve21: (TS28, knock-in reporter) PMID:24194600
- Zhx3: (TS28, knock-in reporter) PMID:24194600
- Zscan21: (TS28, knock-in reporter) PMID:24194600
- Zzef1: (TS28, knock-in reporter) PMID:24194600

Further genes annotated to more specific terms (1):
- Cmklr1 (chemerin chemokine-like receptor 1)
